Organism: Mus musculus
Source: Gene Ontology annotations
Aspect: biological process
Evidence codes: IEA electronic annotation; ISO sequence orthology

Genes annotated directly (2):
- Neurog1 (neurogenin 1): involved in, IEA; ISO
- Tifab (TRAF-interacting protein with forkhead-associated domain, family member B): involved in, IEA; ISO

GO term: negative regulation of saliva secretion
Any process that stops, prevents or reduces the frequency, rate or extent of saliva secretion.
Identifier: GO:1905747
Synonyms: down regulation of saliva secretion; down regulation of salivation; down-regulation of saliva secretion; down-regulation of salivation; downregulation of saliva secretion; downregulation of salivation
Parent terms: is a regulation of saliva secretion; is a negative regulation of secretion; is a negative regulation of digestive system process
Regulates: negatively regulates saliva secretion
